microRNA set: Pdxdc1
Species: Mus musculus
Database: miEAA, NPInter mature

microRNAs (4):
- mmu-miR-138-5p
- mmu-miR-324-5p
- mmu-miR-615-3p
- mmu-miR-342-3p
